GO term: structural constituent of chitin-based cuticle
Species: Drosophila melanogaster
Database: Gene Ontology annotations
Description: The action of a molecule that contributes to the structural integrity of a chitin-based cuticle. An example of this is found in Drosophila melanogaster.
Identifier: GO:0005214
Parent terms: is a structural constituent of cuticle
Child terms with annotated genes: structural constituent of chitin-based larval cuticle (128); structural constituent of pupal chitin-based cuticle (5); structural constituent of adult chitin-based cuticle (1)
Aspect: molecular function
Evidence codes: IBA biological aspect of ancestor; IC inferred by curator; IDA direct assay; IEA electronic annotation; IMP mutant phenotype; ISS sequence or structural similarity

Genes annotated directly (10):
- CG15020 (uncharacterized protein): enables, ISS PMID:12172795
- dsx-c73A (doublesex cognate 73A): enables, IC PMID:18351665
- dyl (dusky-like): enables, ISS PMID:12172795
- m (miniature): enables, ISS PMID:12172795
- obst-A (obstructor-A): enables, IDA PMID:22544743; IDA PMID:25737451; IBA
- Vajk1 (Vajk1): enables, IMP PMID:28633893
- Vajk2 (Vajk2): enables, ISS PMID:28633893
- Vajk3 (Vajk3): enables, ISS PMID:28633893
- Vajk4 (Vajk4): enables, ISS PMID:28633893
- zye (zye): enables, ISS PMID:12172795

Genes annotated directly: enables, IEA (110):
- Cpr65Au (Cuticular protein 65Au)
- Cpr57A (Cuticular protein 57A)
- CG34462 (uncharacterized protein)
- Cpr31A (Cuticular protein 31A)
- Cpr49Af (Cuticular protein 49Af)
- Cpr49Aa (Cuticular protein 49Aa)
- Lcp3 (Larval cuticle protein 3)
- Cpr62Bc (Cuticular protein 62Bc)
- Lcp2 (Larval cuticle protein 2)
- Cpr97Eb (Cuticular protein 97Eb)
- Cpr78Cb (Cuticular protein 78Cb)
- Lcp65Af (Lcp65Af)
- Cpr65Az (Cuticular protein 65Az)
- Cpr49Ac (Cuticular protein 49Ac)
- Cpr72Ea (Cuticular protein 72Ea)
- Cpr49Ae (Cuticular protein 49Ae)
- Ccp84Ab (Ccp84Ab)
- Ccp84Ad (Ccp84Ad)
- Cpr65Aw (Cuticular protein 65Aw)
- Cpr47Ef (Cuticular protein 47Ef)
- Lcp65Ab2 (Lcp65Ab2)
- Cpr78Cc (Cuticular protein 78Cc)
- Lcp9 (Larval cuticle protein 9)
- CG8927 (uncharacterized protein)
- Cpr92A (Cuticular protein 92A)
- Cpr66D (Cuticular protein 66D)
- Lcp65Aa (Lcp65Aa)
- Edg84A (Ecdysone-dependent gene 84A)
- Cpr78E (Cuticular protein 78E)
- Cpr47Ee (Cuticular protein 47Ee)
- Cpr23B (Cuticular protein 23B)
- Cpr65Ax2 (Cuticular protein 65Ax2)
- Cpr49Ab (Cuticular protein 49Ab)
- Lcp65Ag2 (Lcp65Ag2)
- Cpr51A (Cuticular protein 51A)
- Cpr72Ec (Cuticular protein 72Ec)
- Cpr35B (Cuticular protein 35B)
- Cpr12A (Cuticular protein 12A)
- Cpr47Eb (Cuticular protein 47Eb)
- Lcp65Ag3 (Larval cuticle protein)
- Cpr78Ca (Cuticular protein 78Ca)
- Lcp65Ad (Lcp65Ad)
- Cpr47Ea (Cuticular protein 47Ea)
- Ccp84Ae (Ccp84Ae)
- Cpr49Ag (Cuticular protein 49Ag)
- Lcp65Ab1 (Lcp65Ab1)
- Ccp84Ag (Ccp84Ag)
- Cpr67Fa1 (Cuticular protein 67Fa1)
- Cpr65Ea (Cuticular protein 65Ea)
- Lcp1 (Larval cuticle protein 1)
- Crys (Crystallin)
- Cpr66Cb (Cuticular protein 66Cb)
- Cpr50Ca (Cuticular protein 50Ca)
- Cpr62Ba (Cuticular protein 62Ba)
- Cpr64Ad (Cuticular protein 64Ad)
- Cpr47Ed (Cuticular protein 47Ed)
- Cpr5C (Cuticular protein 5C)
- Cpr56F (Cuticular protein 56F)
- Lcp65Ag1 (Lcp65Ag1)
- Ccp84Aa (Ccp84Aa)
- Cpr65Ay (Cuticular protein 65Ay)
- Cpr76Bb (Cuticular protein 76Bb)
- Cpr11B (Cuticular protein 11B)
- Cpr67Fa2 (Cuticular protein 67Fa2)
- Acp65Aa (Adult cuticle protein 65Aa)
- Ccp84Ac (Ccp84Ac)
- Cpr92F (Cuticular protein 92F)
- Lcp65Ac (Lcp65Ac)
- resilin (resilin)
- Cpr47Ec (Cuticular protein 47Ec)
- Cpr67B (Cuticular protein 67B)
- Cpr76Bc (Cuticular protein 76Bc)
- CG13022 (uncharacterized protein)
- Cpr97Ea (Cuticular protein 97Ea)
- Cpr30F (Cuticular protein 30F)
- Cpr100A (Cuticular protein 100A)
- Cpr49Ah (Cuticular protein 49Ah)
- Cpr64Ab (Cuticular protein 64Ab)
- Cpr67Fb (Cuticular protein 67Fb)
- Cpr11A (Cuticular protein 11A)
- CG34461 (uncharacterized protein)
- CG42367 (uncharacterized protein)
- Cpr47Eg (Cuticular protein 47Eg)
- Cpr65Ax1 (Cuticular protein 65Ax1)
- l(3)mbn (lethal (3) malignant blood neoplasm)
- Cpr64Aa (Cuticular protein 64Aa)
- Cpr50Cb (Cuticular protein 50Cb)
- CG13670 (uncharacterized protein)
- CG15754 (uncharacterized protein)
- Cpr62Bb (Cuticular protein 62Bb)
- Cpr65Av (Cuticular protein 65Av)
- CG1136 (uncharacterized protein)
- Cpr30B (Cuticular protein 30B)
- Edg78E (Ecdysone-dependent gene 78E)
- Lcp65Ae (Lcp65Ae)
- frm (farmer)
- Pcp (Pupal cuticle protein)
- Cpr49Ad (Cuticular protein 49Ad)
- Cpr76Ba (Cuticular protein 76Ba)
- Lcp4 (Larval cuticle protein 4)
- Cpr64Ac (Cuticular protein 64Ac)
- Cpr60D (Cuticular protein 60D)
- Ccp84Af (Ccp84Af)
- CG15756 (uncharacterized protein)
- Cpr65Ec (Cuticular protein 65Ec)
- Cpr76Bd (Cuticular protein 76Bd)
- Cpr73D (Cuticular protein 73D)
- Cpr65Eb (Cuticular protein 65Eb)
- Cpr72Eb (Cuticular protein 72Eb)
- CG15515 (uncharacterized protein)

Genes annotated directly: enables, ISS (25):
TwdlL, TwdlE, TwdlS, TwdlV, TwdlM, TwdlC, TwdlJ, CG32564, TwdlG, TwdlK, TwdlP, TwdlT, TwdlN, Twdlbeta, TwdlW, TwdlB, TwdlO, Tb, TwdlR, TwdlZ, CG2150, TwdlX, TwdlQ, Twdlalpha, TwdlY

Genes annotated directly: enables, IBA (6):
- obst-B (obstructor-B)
- Peritrophin-A (Peritrophin A)
- CG42296 (uncharacterized protein)
- CG7290 (uncharacterized protein)
- Gasp (gasp)
- obst-E (obstructor-E)

Further genes annotated to more specific terms (5):
Acp1, Edg91, TwdlD, TwdlF, TwdlH
